Gene list: NCIH1650
Species: Homo sapiens
Database: Harmonizome dataset Achilles Cell Line Gene Essentiality Profiles
Set type: cell line
Association: gene-cell line associations by sensitivity of cell line to gene knockdown
Measurement: relative cell proliferation

Increased fitness (227):
CLDN8, USP17L4, PLK2, IL17RE, ST3GAL3, RGN, ANGPT2, DEPP1, INS-IGF2, OR51V1, WDR90, LARGE1, EMX2, EHMT2, ARF5, USP17L3, VAMP7, GBX2, AATF, SKIL, PAPPA, RNF144B, TLR4, NUCB1, GALNT3,
MYBL1, HCN1, HSPA4, CPA6, SLC13A1, SLK, ZNF620, PSEN2, PTGR1, RBM19, CALM2, MEN1, USP17L5, YPEL2, EGFL6, EIF3H, MCTP1, C6orf118, GHSR, RRN3, MYNN, CCR8, BIRC5, THBS3, PUF60,
SLC23A1, IL1RAPL2, DPYD, OSR1, GNAL, FGF8, ARPC4, AKAP10, USP17L1, MS4A14, DPM1, FXYD1, HMMR, HUWE1, TAS2R1, LIMK2, MYO3B, PCSK4, CCDC12, KAT5, USP6, APOBEC3F, ARHGAP15, SLC17A7, ZNF737,
CCNDBP1, DMRT1, SRSF4, HK2, ZNF254, PLA2G7, PABPC1, LGSN, EBF1, ADRB2, MED1, RLF, FRAT1, TGFA, GFPT2, MITF, ACOT2, GJA5, INTS12, KCNN2, SHC4, MID1, MTFMT, ZNF25, SPNS1,
ESPL1, MYL4, KCNH8, NMBR, DSCAML1, ADH1A, TAF2, PKD2L1, ACTR2, TBC1D2B, NRP2, CLPB, PARP10, POLR3G, SOX30, GTF2A2, CCNB1IP1, RHAG, IFNA21, ELOC, OXSR1, MAP7D1, H1-9P, TPSD1, HNRNPA2B1,
CCR1, TRIM27, OR1N2, GLT8D1, RALBP1, COMT, HES4, TAS1R2, FFAR2, BCS1L, SEC24C, SLC39A1, DPP9, SLC25A20, RAP2A, GPR151, GNAQ, HYAL1, CD8B, SULT2A1, NT5M, LYAR, PLSCR4, CSF2, TAS2R10,
AP3S1, OGFOD1, ZNF681, INA, ERCC2, TAOK1, GLRX2, FH, HSD17B11, ARPC4-TTLL3, BCOR, UBE3A, AGAP2, MED26, DECR1, HEMK1, RYR1, ZNF623, CD34, GPR135, NELL2, B3GNT2, PLAGL1, ZNF619, CTRL,
PLCB4, MBL2, VILL, ANKRD49, TRIM62, KDM4C, LZIC, PTGES3, DDX50, ALAS1, DGKH, PLAU, NAPEPLD, HNRNPR, MPO, RASSF2, MAPKBP1, ALYREF, THADA, ARG2, KCTD3, BCR, ANP32B, IFNGR1, DHX38,
NRG1, ZNF449, BBOX1, EFHB, CNOT4, TRIM7, ZNF322P1, DIDO1, ZNF250, SLC5A3, DHTKD1, CXCL16, ADGRE5, MDM2, CHI3L1, ZNF566, AOC2, TRIR, ZZEF1, IL2RB, BMAL1, EPAS1, SLC7A1, KCNJ10, FUS,
SRI, RTF1

Decreased fitness (287):
IGFBP1, OXCT1, HCAR2, UCP3, ADAR, KLF15, PTPRU, GGTLC1, ETNK1, HLA-DRB3, WDR44, FBXO3, ONECUT2, S100A4, KCNB2, APOM, RARB, TPSG1, FGD5, NCOA4, DMBX1, PGP, H2AB2, WNT7B, IL13,
HPD, DDX24, CASP2, ADRA1B, AQP3, RAB33A, AGAP5, HSPA1A, ZNF800, PAQR3, PEX1, OC90, NME4, MTA1, ZNF420, TSC22D4, ARL13B, MNT, CERS5, HLA-DRB1, IL10, CUL5, ENO1, UBE2D1, TEAD3,
COL5A2, APOBEC3G, SOX14, NAE1, SERPINA2, GNAT1, IFT27, SLC6A9, P2RX2, RHOT1, ITGA2B, HCRTR2, CHD2, SDS, ZNF41, HAUS1, ZSCAN20, G6PC2, PITX3, TRIM36, ICMT, UNKL, ZRANB2, SOD1, UGT2B4,
KLK1, GMDS, SQOR, FGFR1, TUSC1, TRIM26, ZNF197, ZNF398, EDF1, NECTIN3, NPHP4, MCHR2, PDGFRA, THPO, CHAF1A, SLIT2, PTGER3, COL4A2, CPT1B, SIRT1, RNF149, ACAT2, KAT6A, SIX6, MOGAT1,
CYBRD1, FOXB1, BTF3L4, FCRLA, FUT8, KRT7, RPP25, FOXD2, GBA2, SLC26A3, FZD8, SPARC, SLC12A1, SLC28A3, CAMK4, SYNPR, SYT9, MARF1, ACTB, TSKU, CYP2C9, CCR7, P2RY8, SUCLG2, ZFYVE9,
SECISBP2L, NELL1, LBR, LAMA3, MC5R, FOXM1, FOXC1, CDK6, HOXA4, ALG12, TLX1, AKR1A1, GTPBP1, LOC256374, JDP2, ALDH1B1, SERTAD3, DAG1, SYTL2, COX8A, WDR18, SLC26A6, TCEA1, ABL2, CBX6,
COX6A1, CP, HSDL2, HRK, CHST14, CIRSR, LANCL2, RPS15, SF3A2, S1PR5, GPX6, GTPBP3, PDIK1L, RPGR, EPB41L1, CDK18, KCNG4, PARP12, SLCO4A1, SLC19A2, TUBA1A, HSD11B2, RMC1, ZNF787, MAPK9,
CYP11B2, PITRM1, MBIP, SNRPA, MSRA, DIP2A, CPLANE2, EFNA3, MTMR1, AP2S1, AP2M1, IARS2, FBXO17, PEX5, GRM8, ZNF600, CDC25B, UFC1, MORC3, POLD4, SIN3B, PLOD3, SLC17A2, EPX, SEMA3A,
SAG, MXD3, GCKR, CACNA2D2, SLX9, SGCB, BTG2, H3C11, EXOSC2, CLDN14, GPR65, PTGIR, TRIM41, TFRC, SLC26A1, TM9SF2, TTLL4, RAB43, IREB2, ZNF45, SCARA3, SOX6, UBA52, PRPF19, RNH1,
PPRC1, ATG4C, FCGBP, PPP1R2, ATP6V0A1, PHF11, NEDD8, AKR1B1, GPR142, MGAT2, ABLIM3, RBP4, EPHA7, HNRNPM, PDSS1, FCRL5, ELOB, ARHGDIG, TSPO, PSMD13, FLG2, SERPING1, CASP6, ASPH, DR1,
GRK7, TNFSF12-TNFSF13, PHB1, ADD1, SLC25A18, SRRM1, SNRPB2, POLR1C, TFAP2E, POLG2, ATP6V1B2, CDH20, H2AC8, TRIM45, BMP7, OR2T1, BTF3, KRT5, HECTD1, FOXK2, H1-10, BACH2, SLC5A11, RPS12, GPX4,
DLG5, HABP2, IL1R1, PPP1R7, EPHA8, RPS4X, PSMD9, CELSR1, SEMA3D, LIPE, GGT3P, BCL2L10
